Dyspepsia
Homo sapiens, Harmonizome dataset DisGeNET Gene-Phenotype Associations

Link: https://www.disgenet.org/browser/0/1/0/C0013395
Set type: phenotype
Association: gene-phenotype associations curated from genetic association studies
Measurement: genetic association by data aggregation from genome-wide association and other genetic association studies

Genes (57):
- AGA (aspartylglucosaminidase)
- ATP12A (ATPase H+/K+ transporting non-gastric alpha2 subunit)
- ATP4A (ATPase H+/K+ transporting subunit alpha)
- CD14 (CD14 molecule)
- CELA3B (chymotrypsin like elastase 3B)
- CHD7 (chromodomain helicase DNA binding protein 7)
- CHGA (chromogranin A)
- COMT (catechol-O-methyltransferase)
- CRH (corticotropin releasing hormone)
- CTBP1 (C-terminal binding protein 1)
- CYBA (cytochrome b-245 alpha chain)
- CYP2C19 (cytochrome P450 family 2 subfamily C member 19)
- CYSLTR2 (cysteinyl leukotriene receptor 2)
- DECR1 (2,4-dienoyl-CoA reductase 1)
- FAP (fibroblast activation protein alpha)
- FHIT (fragile histidine triad diadenosine triphosphatase)
- FOXP3 (forkhead box P3)
- GABPA (GA binding protein transcription factor subunit alpha)
- GAST (gastrin)
- GGT1 (gamma-glutamyltransferase 1)
- GGTLC3 (gamma-glutamyltransferase light chain family member 3)
- GNB3 (G protein subunit beta 3)
- GSTK1 (glutathione S-transferase kappa 1)
- HLA-DQB1 (major histocompatibility complex, class II, DQ beta 1)
- HP (haptoglobin)
- HTR3A (5-hydroxytryptamine receptor 3A)
- IFNG (interferon gamma)
- IL17A (interleukin 17A)
- IL17F (interleukin 17F)
- IL1B (interleukin 1 beta)
- IL1RN (interleukin 1 receptor antagonist)
- KCNIP3 (potassium voltage-gated channel interacting protein 3)
- MCM5 (minichromosome maintenance complex component 5)
- MIF (macrophage migration inhibitory factor)
- NFE2L2 (NFE2 like bZIP transcription factor 2)
- PPY (pancreatic polypeptide)
- PRLHR (prolactin releasing hormone receptor)
- PTGDS (prostaglandin D2 synthase)
- PTGS1 (prostaglandin-endoperoxide synthase 1)
- PTGS2 (prostaglandin-endoperoxide synthase 2)
- S100A8 (S100 calcium binding protein A8)
- SCN10A (sodium voltage-gated channel alpha subunit 10)
- SEMA4D (semaphorin 4D)
- SERPINB2 (serpin family B member 2)
- SERPINE1 (serpin family E member 1)
- SLC26A4 (solute carrier family 26 member 4)
- SLC6A4 (solute carrier family 6 member 4)
- SLCO6A1 (solute carrier organic anion transporter family member 6A1)
- SSTR3 (somatostatin receptor 3)
- SYMPK (symplekin scaffold protein)
- TGFB1 (transforming growth factor beta 1)
- TNF (tumor necrosis factor)
- TP53 (tumor protein p53)
- TPH1 (tryptophan hydroxylase 1)
- TRPV1 (transient receptor potential cation channel subfamily V member 1)
- UGT1A9 (UDP glucuronosyltransferase family 1 member A9)
- VMA21 (vacuolar ATPase assembly factor VMA21)
